Yaba monkey tumor virus 82R
Homo sapiens, Enrichr library Virus-Host PPI P-HIPSTer 2020

Set type: human proteins that interact, or are predicted to interact, with a virus or viral protein
Resource: http://phipster.org/

Genes (14):
BAG3 HSD11B1L GRB2 PAICS PSMD4 RAB27B RAB27A RALA SRC RAB23 SLC26A3 STAT3 ATM BRCA1
